Organism: Homo sapiens
Source: Enrichr library Enrichr Users Contributed Lists 2020
Set type: gene lists contributed by users
Resource: https://maayanlab.cloud/Enrichr

Genes (1560):
MANBA, STARD5, STAR, ATP7B, RTP3, DDX43, ZFR, PCDHB11, TAL1, RASL11B, GTF2A2, KLF13, JAKMIP3, ACTL10, ADCY9, GAS6, LRAT, PPP1R12B, CHP2, FAM161A, PAIP2B, TYK2, GART, MYCLP1, NR1D1,
PTAR1, DDX59, BCAN, BAG4, TEKT5, PON2, NPHS1, C3, CARD10, ZFP91, SLC25A42, CENPB, RUBCN, ZXDB, CYB5R2, ADAMTSL3, CEP295, SOX11, CALN1, ITSN1, AFF2, KCNK12, PYGB, CCDC59, RCN2,
CRTC3, STX1B, TEAD1, IRX1, FZD4, LEPR, ING4, ABHD15, PCDHGB6, PHLPP1, CCDC107, CPPED1, RGMB, NCK2, MALSU1, GEMIN2, MEF2C, IVD, GDPD5, SACK1D, MAPK4, UBAP1L, IQSEC1, HK2, TSG101,
GSK3B, HELQ, PPP3CB, APH1A, IFT25, USP2, CACNA1E, ALPL, GPATCH11, KCTD1, NCKIPSD, NCOA5, SP100, SFI1, AFF3, DMP1, BBS5, WBP2, LY6E, GDPD2, PPFIA4, STXBP5L, ESPL1, DAAM2, PCDHGA7,
FAM76B, TRIM7, MICAL3, IER2, CHRM1, MTUS1, EPHA6, RIN1, SIRAL2, HDHD2, ARHGEF11, ALOX5, HCN3, ADAMTS19, DLAT, TTC21B, TIGD2, SMPD4, NFE2L1, AP1B1, PFKM, CLEC1A, CTNNBIP1, LRRC7, IGIP,
ATXN1, CYB5R1, MRPL1, FDXR, CDC42BPB, LRWD1, GID8, STARD3, IL21R, TMEM81, BCL2L15, ATP1B2, OGG1, GTF3A, DRC7, RETSAT, IRAK1, C2CD5, DPYSL4, CERS1, CLIP4, C1QC, MTHFS, PAFAH1B3, AKR1B15,
ITGB5, ASH1L, XPNPEP3, SLC25A17, IL10RB, MAN2A1, GSTA5, VRK2, TAGLN, DNAH10, APOC4, ADD2, HAUS7, ARNT2, LRP10, AFF1, NLRP3, DCAF10, YTHDF3, PSMA3, FEM1B, ST6GALNAC6, MDK, SERAC1, ATPAF2,
HYDIN, FIP1L1, EME2, HACD4, SAFB, EFCAB10, FAM133B, ALKBH6, PPP1R37, MR1, PDCD2, MAP3K9, SDS, SLC9A7, BPIFC, PSD2, VPS37D, RGS22, NDUFB2, ZMAT3, IFT56, KCTD14, PLIN4, TMEM86B, NAA30,
PLAU, OTUD7A, LTN1, HSD17B2, WDR54, SSH3, FAM135B, MRPL15, SLC41A1, EPB41L1, NPHP1, TMEM165, SNX4, ZSWIM5, CHN2, OSBPL7, EXTL3, STARD9, TMEM8B, INSR, ARFIP2, OPRM1, P3H2, EHD3, ZMYND8,
ZBTB21, WNT7A, TRAC, PRDM9, TIMM17A, WDR43, ONECUT2, SLC16A6, SCG5, HTRA3, KCNAB2, LSP1, MPND, F13A1, RAB11FIP3, RPA3, RAB11FIP1, DDX47, PPM1H, GPR4, PDIA6, KIF3C, EXTL1, CORO2A, GALNT12,
RALGAPA2, RGS10, CTNNA3, SLIT3, POMGNT1, SLC6A9, FRAS1, CALU, SDHD, NACC1, USP5, RBL2, IGF2BP3, OTUD4, MAPKBP1, HOXD4, RESP18, DIRAS2, RBM27, EWSR1, TMEM38A, ERLIN1, GLRA2, CLK3, FTCD,
TMEM51, ZBTB12, SLC12A9, ARHGEF28, TTLL4, CADM4, LAPTM5, SAP30L, USP16, KLF12, CIMAP3, AMMECR1, PTGDS, TPST2, NKTR, KISS1R, PLEKHH2, SMARCAD1, RAPSN, ADAMTSL1, MB21D2, LSM11, FGB, SCRT1, DDX11,
PFDN6, RNF43, PPP1R12A, ADAM22, HYI, ODC1, RNF2, SH2B1, PRDM10, GAS2L2, HDAC10, SLC12A6, FBXO41, WDR73, LIMCH1, FRMPD3, ZFAND2A, BTRC, MROH7, FAM20A, MAFG, PSD4, CCDC122, COL5A2, PITHD1,
VIPR2, PFN2, RAD51D, FLT1, PDK4, HMBOX1, CASP7, LBR, YPEL1, CD164L2, SMPD1, PCDHGB5, SCFD2, FN3K, STX16, HPGD, DOT1L, ROBO1, ACOT11, FKBP8, NEK4, CLCN2, KLC4, PZP, COL7A1,
UGT1A1, ATP13A5, FSD2, ATP1A2, MYOM3, N4BP3, ADPGK, TINCR, MTSS1, HTR1B, LRP1, KATNAL1, ERCC1, PKN3, CUX2, SATB1, SLC3A2, SLC13A5, LGALS3BP, POLR1C, KLHL13, PRKAR1B, ZBTB49, ALG1L2, SMIM10,
BAZ1B, PPP1R3C, FANCG, SNX29P2, DDIT4L, IFT22, TXNL4B, MUL1, TCF7L1, CAMKK1, L3MBTL1, TACO1, SNRK, MARK4, COL4A1, INO80, TCHH, POLQ, ANKRD37, LIX1L, PHF24, TM2D2, PSG4, FOXO3, GPT,
COL2A1, NADK2, SF1, SIGIRR, APOC3, SLC35A3, NCOA3, PIGS, CEACAM7, UAP1L1, CPNE3, P4HA2, GDE1, PCDHGA4, TWSG1, ITGAM, CPEB3, DDX12P, DPP7, LRRC26, GRM3, ARHGAP29, MYO9B, B3GALT6, ENDOG,
IRGQ, UQCRC2, TDP1, CDR2, MBLAC2, KCNE4, HSPA5, SMIM13, IGDCC4, RNPEP, LRGUK, STK11IP, FAHD1, CBX2, LMO2, CYP27A1, ACOT2, SMARCAL1, ADORA2B, RBM43, UBN2, ZDHHC22, MAN2C1, PDLIM1, CDC7,
POLR3F, ZMIZ2, SLC25A16, TTBK1, WDR62, NPR1, SRGAP3, HLCS, LRRC41, CFAP161, OXR1, PIM3, CEACAM1, CPAP, FN3KRP, CROCC2, CACNA1I, MYO16, TMEM9, DLG2, YIPF4, HSPA1L, SLC25A47, CNTN3, GPKOW,
FMO5, CASKIN1, KCNJ8, CDK2, RREB1, ADD3, KLHDC3, GABRB2, ITGA10, MLXIP, CDH23, LSAMP, SEMA3A, SLC38A3, BHLHE40, VHL, BDKRB2, HSF1, UBE3B, USP12, PDIA4, F2, PROSER2, LAMA2, RTCA,
SFXN1, UBE2M, MAPRE1, MNX1, RBBP8, UFSP2, PITPNM2, BLOC1S6, DACT2, ROBO3, COX10, BAG6, PLK1, ARMC10, KIF3B, SRRM1, ALG1, GALNT15, RBM14, RAB34, RBM14-RBM4, BLMH, ARHGEF40, PRRC2B, MPRIP,
DCAF7, KCNA1, METTL24, SIN3B, ARF5, PDPK1, ABHD13, CLCF1, ZIK1, EIF3G, GSTA2, BET1, NRL, ITGA5, CERS4, DTNB, TMEM39A, GTF3C2, NFS1, PCDHGA11, TOB2, TNIP1, CRTC1, GLOD4, GPAM,
MVK, PROSER3, DENND4B, OPALIN, PGPEP1, AGO3, MSANTD2, CAMTA2, EVA1A, DOK3, BCDIN3D, SYDE1, KCNK9, CRCP, ZSCAN21, CIT, KMT2C, SMAD9, ARHGAP44, KLHL5, TLR6, TUBGCP3, ARL4D, MFN2, BAALC,
NFE2L2, SPAG1, CNOT4, NME9, CAP2, DNM2, CFHR1, CARD6, DPM1, SLC5A11, HEATR6, LONRF3, CFTR, LMAN2, CLPTM1L, SHANK1, NLGN1, EPM2A, ACTN2, RHPN2, MDN1, SORBS1, LURAP1, TK1, PTCH1,
AGO2, CCDC92B, EIF4EBP3, THNSL1, RAPGEF3, NAA10, TRIM72, HSD11B1, SFPQ, MAN2A2, SETD3, PSMC3, NCOA1, RPS18, PRRC2A, MEDAG, NAPEPLD, PPP6R1, PGBD1, UTRN, SLC35D4, PCDHGA12, UNG, ALDH1L2, TRIM56,
CFAP263, ZDHHC18, XRN1, NOTCH3, BBOX1, RBM11, MCM2, TTN, PPP3R2, TMEM74B, SEC14L1, PCDHB10, RGS16, RAPH1, MAP1A, DPF2, KSR2, BICD2, SOBP, RECK, TLCD2, ASIC1, FMNL1, CERS5, TTBK2,
STK26, LRRC17, NUP155, ZBTB40, SDF2L1, MAP3K12, TMEM234, ANK1, KCNK13, ASPNAT, ODF2, CYFIP2, CCDC106, RBM34, NFIC, MKRN2OS, ZMYND19, PDIA5, RMDN1, AMIGO3, IZUMO4, YTHDF2, INO80C, COLGALT2, JPH4,
ZFYVE26, TDO2, VSTM4, GSTA1, NEGR1, PPP2CA, ABHD2, RAB3IP, SIK3, HSPB1, SNX29, PLCG2, CNNM2, GPR179, ABCC5, PDE4B, GPRIN2, MFRP, SNX9, CIZ1, GM2A, AGL, TGFB3, TMEM132A, PCDHGC5,
ATP6V1G1, TMEM86A, TNIP2, ASCC2, ZFP62, MED16, CHKB, NUDCD1, PGAM5, SMO, GGCX, RNF208, DAB2IP, LRRIQ3, PLCE1, RUNX1, TMEM203, CELF5, CIITA, GPRIN1, IMMP2L, PLCXD3, BAZ2B, CLN3, PIGT,
CHD9, CIC, PMF1, CASP3, RGMA, SLC35B2, APEX2, CNPPD1, CDH5, DSC3, ARHGEF1, ZW10, AASDH, PICK1, EIF3H, MAPK11, MEPCE, ELFN2, HIVEP2, PIP4K2B, MLLT6, SLC25A25, LY6G6E, TARS2, VPS13B,
PSG6, CCDC149, METTL23, LRRC1, SLC5A7, TTYH3, SCTR, ZCCHC9, MB, CSF3R, SLA, ABL2, STAC3, SPTBN2, CTIF, ARHGEF10, ARRDC1, FLNB, HS6ST3, PTH1R, LRRC14, NDST3, XRCC6, ANKHD1, EDEM3,
KCNA6, TAF10, WDR45B, BRCA2, TBCEL, NPM3, FNDC8, ARHGEF17, ACTR10, MCM9, LETM2, TMEM238, ZBTB41, CBX1, FAM228A, LRRFIP1, NT5DC3, TMEM198B, LUZP2, CEP70, FN1, HACD2, IL6ST, RWDD2A, C1QTNF3,
ADAMTS8, MYO5A, ZCCHC8, ZFHX4, CCDC33, COG3, PSMG3, PAPSS2, UVRAG, RHBDF1, PHLDB2, MRGBP, OPTC, PACSIN1, ATP6V1H, CYP2U1, RGN, STRADA, ANKRD50, P4HA1, PNKD, MTCL2, ATP11A, GET4, CHDH,
AGFG2, INTS5, MFHAS1, TRAFD1, VSX2, DDX3Y, FBXO31, ECSIT, SLC25A28, GMIP, FGD5, HIF1A, PRIMA1, MLPH, PRDM7, PRIMPOL, PDLIM7, PIM2, UTP14A, PABPN1, BMPR1B, FUS, LRP8, FAM133A, STARD10,
RPGRIP1L, HIVEP3, OPN4, TRAM1, ANKRD34B, WDR46, CCDC34, CDKN2C, EDEM1, ARL4A, HIVEP1, IQCE, DUSP16, SPRY3, DOCK5, CCDC163, GFM2, ARHGDIG, LY86, POLD1, ARSJ, KANSL1, ATN1, TRIM29, COL11A1,
NXPE4, PSG9, TRANK1, HNRNPM, GPR37, MARK1, THEMIS2, SLC22A4, SLC7A8, ACIN1, DIRAS1, OGDH, ITPKB, MECP2, SSC5D, CFHR2, UBA5, GFOD1, SLC4A9, FIGN, SFT2D1, MON1B, PPA2, ANGPT1, ZKSCAN4,
GCOM1, FAM171A1, SCARF2, COA4, PDPK2P, TMTC1, ABCC9, PIK3R6, HRK, PCDHB3, EXOSC7, IL18BP, FLRT1, CEP57, PDE2A, TTPA, DMKN, RNF157, TNRC6A, PLCB2, SLC45A4, FCRLB, SAP30BP, DDX46, IGSF11,
ECT2L, G2E3, CDS2, RHPN2P1, BRSK2, C4B, CUEDC2, ITPR3, PCDHB9, HHAT, PLA2G3, KLHDC10, AKAP13, BCHE, NUP210, SLC8A1, TMLHE, MREG, ZFHX2, TOMT, ZKSCAN3, SMYD1, TNPO2, SMIM20, PEX14,
ABHD14A, LGR5, ANKHD1-EIF4EBP3, ARHGEF12, FLYWCH1, MEOX1, CD83, BMP2, SHC4, ABR, SMU1, BAHCC1, AHDC1, TRMT1L, SPEN, FJX1, EXOG, TMED1, DLST, GPATCH8, SPSB4, PDP2, TIPE1, BMPR1A, KLHL15,
PPP1R11, C1QTNF2, EPN3, SREBF1, SBNO2, LIME1, SYMPK, DPF3, PRPF39, PABPC5, MNMIP1, BOK, ATG7, FAM20B, NWD1, STC1, RARRES2, SORCS1, P2RY12, NKAIN4, KMT2D, IFT43, TUSC1, RMND1, RNF213,
MIDN, DDX3X, PLAGL1, PCSK4, DST, DHX30, COQ10A, TTLL12, MTIF2, NSMCE1, PYGM, ICE1, SMARCC1, CCDC22, NYX, RAB11FIP4, TOMM20, MMP28, TBC1D2, LPL, MAPK8IP3, SUSD1, BAX, RBM10, COL19A1,
POMT1, LNPEP, EPHA2, PLEKHM3, PMF1-BGLAP, COL4A2, CTDSP1, LRRC8A, ARHGAP4, SGK1, ELMO2, GLRA1, M6PR, ABCF2-H2BK1, ZGPAT, SPMIP8, FUNDC2, TOM1L2, CNEP1R1, NAV2, RTTN, PSG8, PRLR, BCL6, EIF2AK1,
LRRC45, GIT2, ARHGAP35, CCSER1, OSMR, CRY2, MYZAP, REXO4, EHD2, DNAJC18, PM20D1, DERL3, SYT7, PPIL1, DAB2, MBL2, KIF26B, B3GAT3, CACNA1D, MBNL2, EN2, PPP1R36, KCNK2, PDPR, SEMA4C,
CNOT3, ARHGAP15, CAV1, VIPR1, THOC1, TMEM202, RBMX2, SNX25, ARF6, DRC12, ADGRG1, CEP68, THRB, LYN, CFAP99, THEM4, GPC6, SMIM10L2B, NEK9, PROSER1, ARRDC4, EXPH5, MMAA, MLF1, RBM3,
FXYD3, ONECUT1, ZC3H3, CALB2, HES5, CAGE1, JAK3, ATXN2L, RAB11B, UBTD2, OPLAH, PROX2, NGEF, PGBD2, BTG3, PLCG1, AASS, SPATA7, MVD, OLFML3, GCAT, TM6SF1, ACVR2A, SH2B2, UBE2F,
ACAD10, ABAT, SLC35A2, CTTNBP2NL, BMS1, ZFAND6, CDCA7L, CRYBG3, USP21, PELI3, WDR83, SHCBP1L, PDE4D, SYNJ1, RAB11FIP5, ZPBP, RNF123, CEP63, BARD1, GNPDA1, ARHGAP39, TSPAN3, SRGAP1, KIF1C, LRCH3,
CHST11, ITGA4, SPAG16, PLPP7, NUP205, CHCHD5, LIPA, BCR, NTM, HOXC4, GIGYF2, PTPN6, NFIX, RARRES1, RAP2C, TMEM160, ZDHHC24, SPSB1, FBXO40, LEF1, SPI1, TCP11L1, KDELR3, RSBN1, PHACTR3,
ANKRD52, VPS13A, MYO3B, TM9SF3, AMOTL1, ARL4C, SPECC1, ABCF2, MYBPC1, PINK1, PDK2, KCP, MPLKIP, TNFRSF25, RANBP3L, CAMKK2, PLD1, XYLT1, KCNC3, CRHBP, CD163, CNTNAP1, DBP, CDKN1A, CEP164,
STX3, SAMD11, KAT6A, BANP, MGLL, FOXK1, FAM186A, ACER2, PSG3, NDC1, CHCHD7, ARL2BP, TUBA4A, MAST2, C4A, CCNY, ENG, BLVRA, ENAH, P3H4, CEACAM5, EPHA5, TAF12, POLB, ADAM8,
ZBTB7B, PCDH15, USP40, MYCL, ANKRD11, PCDHB12, ZMPSTE24, TMEM17, ENHO, LRRC20, SDCBP2, TLE1, PNPLA3, RIMBP2, STON2, E2F8, POLR2M, SH2D4A, WDR13, POLR2F, PRR18, SPPL2B, MEIS1, QTRT1, NOS1,
INTS10, CHCHD6, SCAF1, URGCP, SAP30, DYDC2, CR2, COL24A1, SFSWAP, ZSWIM1, GCFC2, SHISA7, FANCA, ARID4B, MYH7B, ZFP69, KDR, PARD6A, HCN4, ZXDA, SMIM7, WRN, CCDC80, LRIG3, RRP9,
AK7, SLC38A2, DNA2, FICD, PLXNA3, SIK2, PSKH1, PCYT1B, FKBP11, DCLK1, AP4E1, GHSR, ZFYVE9, IGSF9B, RCBTB2, SIRT4, ZBTB34, CALML4, ZBTB33, NT5C1A, KDM5C, PLEKHG4, PRAM1, TRA, TRMT13,
MAFB, USP6NL, ZFP64, PCDHGB1, PCDHB14, MAZ, MYO19, ATP8A2, FOXB2, PAPPA, CNOT7, DCTN3, MORF4L2, SYNGR2, AIG1, ATP6V1B2, UTP14C, MIER3, CSNK1G2, HBEGF, KCNMA1, ADAMTS1, SHKBP1, UNC80, COL16A1,
KIF16B, PSG7, NPAS3, MCCC1, DNMBP, SSH1, ADAM10, TICAM1, CSMD2, ROM1, NPHP3, SUMO3, ATAD2, CTTNBP2, CELF3, SHROOM1, SMIM10L2A, MED12, PLEKHA5, AP1G2, LRRC3B, CCDC166, LINGO4, ICA1L, KMT2E,
USP31, SYNE3, TXNDC11, PTRHD1, EPB41L5, LRBA, UBXN6, C4B_2, GSTA3, FOCAD, SLC8B1, LRP5, TIPIN, OPRD1, CEACAM6, SLC9B2, PCNT, MXRA7, RAB12, RCN1, SAMHD1, NRCAM, ANG, SEC22A, CARF,
ST8SIA1, INSC, PLA2G15, UNC119, PCDHGB2, TRPM3, PTPN4, ACOX3, LINGO1, TRAF2, ITGA6, SPRED2, VWA5A, TUBGCP6, DOCK9, DDX11L8, KDM6A, FIBP, TMEM231, SNED1, QPCT, SLC31A1, SPATS1, ZBTB32, HSPA8,
RSPO3, RRAD, TRPM8, HMCN2, ADCK1, GMEB2, TNRC6B, TST, TBX5, GCH1, RSPO2, PAX2, CSRNP1, RBBP4, MBD6, SEL1L3, PI4K2A, PTPN3, PPP2CB, IQSEC3, ZWINT, DNHD1, RYR3, STARD4, SP7,
ZFC3H1, PIGH, SEPHS1, SASS6, APOF, RPL12, LIAS, HIP1, EML6, THSD1, PKIA, CD99L2, LDB3, RBM20, EMC8, CEP135, INSIG1, NSMAF, PXDN, RNF17, OBSL1, SETMAR, DEGS2, NRM, RHOBTB2,
MAST1, MAP3K13, BACH2, SNX32, PRR7, DIMT1, SMG1, MTERF1, APEX1, GIGYF1, TRIM11, C1QTNF5, ABCF3, UNC5C, EXOC6B, HMGB1, EPS8L2, ANKRD55, SLC25A35, PRSS23, NANOS1, NLRX1, LACTB, CKAP2, ACSL3,
LUZP1, CHRNA2, IL17RB, HEBP1, SH2D1A, PCDHGA10, PPM1A, SMARCD3, FAM221A, KCNQ3, SUSD6, IKBKE, WTIP, ABCC10, PLEKHA1, RNF26, POPDC3, SLC22A5, PSG1, HPS4, HRH1, SLCO2A1, PLOD3, NFAT5, LRRC23,
SAFB2, DRC2, SPA17, KIF21B, LRCH2, ZMYM6, SZT2, TMEM18, DDX24, ANKUB1, ULK1, MTURN, ITIH4, KIF14, KCTD10, CCL25, PCBD1, JADE2, KDM5D, TOM1L1, TSKU, ELMOD3, LIMD2, ACOT1, MARVELD2,
AOX1, RNASE1, APOC1, NUDT9, ERICH5, SFRP5, ERAP1, EVA1B, LRTOMT, KIF5B, RIOK1, CPT1A, SUCLG1, CLCN1, PEX19, SLC39A12, AGAP1, HIRA, PRRT1, SLC30A4, KLHL23, FDX1, DNAH3, PPP1R16A, ZBTB7C,
GPALPP1, EGFL8, AKR1B10, ADAT1, SPTB, KMT2A, MYCN, FAT3, UTY, CSGALNACT1

Gene set: female v male plus minus DOX (DOX insensitive genes). FVBN spinal cord
